Organism: Homo sapiens
Source: ChEA3, GTEx co-expression library
Content: the 300 genes whose expression follows the factor's most closely across GTEx samples

Co-expressed genes (300):
MOB1A, NFKB2, IFI16, CD40, GABPB1, ELF1, QTRT2, TNFAIP8, REL, TNFAIP3, TP53, HNRNPF, SP100, TTF2, TAP1, IFIH1, NUP153, NCOA3, MIS18BP1, TIFA, RELB, TEC, MRE11, LY75, ACTR3,
NFKBIE, MASTL, ZCCHC7, CD48, SNRPB, SINHCAF, MCMBP, SLAMF1, ZNF267, CD58, IRF5, XRCC5, DDX18, NPAT, ALG10B, PSMB8, OAS2, ERAP1, M6PR, ZNF878, PSME1, UBL7-DT, ARHGAP17, TNIP1, BORA,
MITD1, ALG10, HIVEP1, SPN, ZNF217, ZNF26, P2RY10, NUP205, TMEM131L, SLAMF7, TNF, IL7, PLCG2, CDK2, EDEM1, PATL1, MCM3, FAS, BTLA, HELB, TGS1, TOP1, MCUB, MCOLN2, IL21R,
RAD18, HLA-DQA1, LRRK1, VRK2, LSM8, CDK12, LSM6, TNFRSF8, BIRC3, MALT1, SPTY2D1, WDFY4, CD80, CD70, TGIF2, CLEC17A, STK4, CEPT1, IRF4, CDC42, PUM3, ABT1, IKZF3, PSMB9, LMNB1,
ZNF800, PI4K2B, MBD2, CLIC1, AP3M1, TDG, PRPF40A, NIPA2, SRSF10, BATF, ZNF852, SCAF11, BTK, PFN1, AQR, APEX2, TCEA2, PPAN, CXorf38, LPXN, BCL2L12, TMSB4X, CD274, TNFRSF13B, TLR7,
SERBP1, IRF2, ZNF813, CCR7, ADPRH, DCLRE1C, TAP2, SMNDC1, HCP5, DTX3L, PMAIP1, XXYLT1-AS2, EBI3, TRIM5, PAX5, STAT1, MR1, STAP1, PVT1, MIR3142HG, WDR76, MIR17HG, CD82, APOBEC3F, ZNF667-AS1,
B3GNT2, PTBP3, ELF4, TLR10, ZNF845, POU2AF1, ITGA4, PLEKHF2, DDX21, CCDC92, SNORA62, TRIM56, CKS1B, MCM5, IKZF2, CLEC2D, XRN2, MIR155HG, RIPK2, WDFY1, RAB8A, SNRNP40, ARPC2, LNPEP, TRIM38,
TMPPE, NOC3L, TOPBP1, TMPO, EIF2S3, UBE2D3, ZUP1, MAGOH, TNFSF9, RIC1, G3BP1, FBXO5, ATAD5, PTPN22, ZC3H12D, RUMY4, CLECL1, DOCK2, RAB35, RPS2, GCSAM, POLD1, EED, PTPN2, DHX15,
PIK3CD-AS2, SEC24A, ERI3, NRROS, GNL3L, MCM2, MAN2B1, RUMY2, SCIMP, MAPK1IP1L, WDR36, FCER2, ISY1, BAZ1A, LINC01215, IQGAP1, HMGN4, SLX4IP, SERPINE3, IRAG2, DGUOK-AS1, UBE2J1, MAP6, OGFRP1, DHX8,
MOB3A, CD226, PGK1, TRIM22, NCAPD2, CDIP1, FAM111B, SERP2, TMX1, AK2, LTA, HEATR1, DYNLL2, ZNF669, TRIM34, NRAS, POLD3, CAPZA1, DRAM2, RFC2, NUP37, HLA-DRA, NMI, RPLP0, ENTPD1,
APOBEC3C, PGGT1B, ZNF317, HMGB2, AURKB, PTPN1, SYNGR2, MPP2, SLC30A6, SLC10A7, BFSP2, EHD4, TCL1A, RILPL2, BRCA2, BLNK, EVI5L, TMA16, OAS3, POLR1H, SUZ12, OTUD6B-AS1, LINC00996, MKI67, PIF1,
DKC1, P2RY8, TENT2, MYO1G, APOBEC3G, RFC3, LSM2, DCTN1, TRPV2, MAPRE3, BLOC1S5, SH3KBP1, NUSAP1, ATP7A, ZNF415, TRAF1, NIP7, MORN4, HELZ2, BAX, SLAMF6, FRS3, RUMY1, RRM2, UBR5

Transcription factor: NFKB1 (nuclear factor kappa B subunit 1)
